microRNA set: Ccnd2
Species: Mus musculus
Database: miEAA, NPInter mature

microRNAs (33):
- mmu-miR-322-3p
- mmu-miR-302b-3p
- mmu-miR-302c-3p
- mmu-miR-6382
- mmu-miR-292a-3p
- mmu-miR-299a-3p
- mmu-miR-760-3p
- mmu-miR-294-3p
- mmu-miR-106b-3p
- mmu-miR-5624-3p
- mmu-miR-6383
- mmu-miR-291a-3p
- mmu-miR-290a-3p
- mmu-miR-20a-3p
- mmu-miR-93-3p
- mmu-miR-653-5p
- mmu-miR-20b-3p
- mmu-miR-302a-3p
- mmu-miR-302d-3p
- mmu-miR-17-3p
- mmu-miR-124-3p
- mmu-miR-106a-5p
- mmu-miR-6349
- mmu-miR-183-3p
- mmu-miR-582-3p
- mmu-miR-295-3p
- mmu-miR-448-3p
- mmu-miR-293-3p
- mmu-miR-6540-5p
- mmu-miR-138-1-3p
- mmu-miR-206-3p
- mmu-miR-1a-3p
- mmu-miR-153-3p
